Microtus pennsylvanicus: curated Gene Ontology annotations
Source: UniProt-GOA
Evidence codes: ISS sequence or structural similarity

mitochondrial inner membrane (cellular component, GO:0005743)
- MT-CO2 (Cytochrome c oxidase subunit 2): located in, ISS
- MT-ND4L (NADH-ubiquinone oxidoreductase chain 4L): located in, ISS
- MT-ND4 (NADH-ubiquinone oxidoreductase chain 4): located in, ISS
- MT-ND3 (NADH-ubiquinone oxidoreductase chain 3): located in, ISS

respiratory chain complex I (cellular component, GO:0045271)
- MT-ND4L: part of, ISS

respiratory chain complex IV (cellular component, GO:0045277)
- MT-CO2: part of, ISS

mitochondrial electron transport, NADH to ubiquinone (biological process, GO:0006120)
- MT-ND4: involved in, ISS
- MT-ND3: involved in, ISS

mitochondrial respiratory chain complex I assembly (biological process, GO:0032981)
- MT-ND4: involved in, ISS

NADH dehydrogenase (ubiquinone) activity (molecular function, GO:0008137)
- MT-ND4L: enables, ISS
- MT-ND4: enables, ISS
- MT-ND3: enables, ISS

cytochrome-c oxidase activity (molecular function, GO:0004129)
- MT-CO2: enables, ISS; contributes to, ISS
